# negative regulation of cell activation

Organism: Canis lupus familiaris
Source: Gene Ontology annotations
Aspect: biological process
Evidence codes: IEA electronic annotation

Any process that stops, prevents, or reduces the frequency, rate or extent of cell activation.

Genes annotated directly (1):
- EMILIN1 (elastin microfibril interfacer 1): involved in, IEA

Further genes annotated to more specific terms (94):
- A0A8I3Q0E9
- A0A8I3RXZ7
- ADAMTS18 (ADAM metallopeptidase with thrombospondin type 1 motif 18)
- ALOX12 (arachidonate 12-lipoxygenase, 12S type)
- ANXA1 (annexin A1)
- APOE (apolipoprotein E)
- ARG1 (arginase 1)
- ASCL2 (achaete-scute family bHLH transcription factor 2)
- ATM (ATM serine/threonine kinase)
- BANK1 (B cell scaffold protein with ankyrin repeats 1)
- BMP4 (bone morphogenetic protein 4)
- BPI (bactericidal permeability increasing protein)
- BTLA (B and T lymphocyte associated)
- CBL (Cbl proto-oncogene)
- CD200 (CD200 molecule)
- CD274 (CD274 molecule)
- CD69 (CD69 molecule)
- CD80 (CD80 molecule)
- CD86 (CD86 molecule)
- CD9 (CD9 molecule)
- CEBPB (CCAAT enhancer binding protein beta)
- CLEC12A (C-type lectin domain family 12 member A)
- CRTAM (cytotoxic and regulatory T cell molecule)
- CSK (C-terminal Src kinase)
- CST7 (cystatin F)
- CTLA4 (cytotoxic T-lymphocyte associated protein 4)
- CTSG (cathepsin G)
- DAPL1 (death associated protein like 1)
- DUSP3 (dual specificity phosphatase 3)
- FER (FER tyrosine kinase)
- FGL1 (fibrinogen like 1)
- FGR (FGR proto-oncogene, Src family tyrosine kinase)
- FN1 (fibronectin 1)
- FOXJ1 (forkhead box J1)
- FOXP3 (forkhead box P3)
- GLI3 (GLI family zinc finger 3)
- GLMN (glomulin, FKBP associated protein)
- GPER1 (G protein-coupled estrogen receptor 1)
- HAVCR2 (hepatitis A virus cellular receptor 2)
- HMGB1 (high mobility group box 1)
- IHH (Indian hedgehog signaling molecule)
- IL10 (interleukin 10)
- IL2 (interleukin 2)
- IL4I1 (interleukin 4 induced 1)
- IRF1 (interferon regulatory factor 1)
- JAK3 (Janus kinase 3)
- LAG3 (lymphocyte activating 3)
- LAX1 (lymphocyte transmembrane adaptor 1)
- LGALS3 (galectin 3)
- LGALS9 (galectin 9)
- LOC106559612 (T-cell-interacting, activating receptor on myeloid cells protein 1-like)
- LOC119875990 (T-cell-interacting, activating receptor on myeloid cells protein 1-like)
- LOC484314 (T-cell-interacting, activating receptor on myeloid cells protein 1-like)
- LOC607055 (angiopoietin-related protein 5-like)
- LOXL3 (lysyl oxidase like 3)
- NR1D1 (nuclear receptor subfamily 1 group D member 1)
- PAG1 (phosphoprotein membrane anchor with glycosphingolipid microdomains 1)
- PARP3 (poly(ADP-ribose) polymerase family member 3)
- PDCD1LG2 (programmed cell death 1 ligand 2)
- PDGFB (platelet derived growth factor subunit B)
- PDGFRA (platelet derived growth factor receptor alpha)
- PIBF1 (progesterone immunomodulatory binding factor 1)
- PLA2G2D (phospholipase A2 group IID)
- PLA2G2F (phospholipase A2 group IIF)
- PLA2G5 (phospholipase A2 group V)
- PRKAR1A (protein kinase cAMP-dependent type I regulatory subunit alpha)
- PRKCD (protein kinase C delta)
- PRNP (prion protein)
- PTPN22 (protein tyrosine phosphatase non-receptor type 22)
- RC3H1 (ring finger and CCCH-type domains 1)
- RC3H2 (ring finger and CCCH-type domains 2)
- SAMSN1 (SAM domain, SH3 domain and nuclear localization signals 1)
- SDC4 (syndecan 4)
- SFRP1 (secreted frizzled related protein 1)
- SH2B3 (SH2B adaptor protein 3)
- SMAD7 (SMAD family member 7)
- SOCS5 (suppressor of cytokine signaling 5)
- SOX11 (SRY-box transcription factor 11)
- STAT5A (signal transducer and activator of transcription 5A)
- SYT11 (synaptotagmin 11)
- TAFA3 (TAFA chemokine like family member 3)
- TBX21 (T-box transcription factor 21)
- TIGIT (T cell immunoreceptor with Ig and ITIM domains)
- TIPE2 (TNF alpha induced protein 8 like 2)
- TMEM131L (transmembrane 131 like)
- TMX1 (thioredoxin related transmembrane protein 1)
- TNFRSF13B (TNF receptor superfamily member 13B)
- TNFRSF14 (TNF receptor superfamily member 14)
- TNFRSF21 (TNF receptor superfamily member 21)
- TYROBP (transmembrane immune signaling adaptor TYROBP)
- VSIG4 (V-set and immunoglobulin domain containing 4)
- VSIR (V-set immunoregulatory receptor)
- VTCN1 (V-set domain containing T cell activation inhibitor 1)
- ZBTB7B (zinc finger and BTB domain containing 7B)

Identifier: GO:0050866
Synonyms: down regulation of cell activation; down-regulation of cell activation; downregulation of cell activation
Parent terms: is a negative regulation of cellular process; is a regulation of cell activation; is a negative regulation of multicellular organismal process
Regulates: negatively regulates cell activation
Child terms with annotated genes: negative regulation of leukocyte activation (85); negative regulation of platelet activation (9); negative regulation of astrocyte activation (1)
